BCARD syndrome
Homo sapiens, Rat Genome Database disease ontology annotations

A connective tissue disease characterized by bone abnormalities, including low bone mineral density, scoliosis, contractures of the fingers and other joints, prominent knees, and rare pathologic fractures; cataract and other ocular abnormalities, including high myopia, optically empty vitreous, and risk for retinal detachment; risk of arterial rupture due to vascular aneurysm or dissection; and sensorineural deafness that has material basis in homozygous or compound heterozygous mutation in the PLOD3 gene on chromosome 7q22.

Identifier: DOID:0061197
Synonyms: BCARD; BONE ABNORMALITIES, CATARACT, ARTERIAL RUPTURE, AND DEAFNESS; bone fragility with contractures, arterial rupture, and deafness; LH3 Deficiency; Lysyl Hydroxylase 3 Deficiency; PLOD3-RELATED CONDITION
Parent terms: is a autosomal recessive disease; is a connective tissue disease; is a Contracture; is a Spontaneous Rupture
Evidence codes: EXP inferred from experiment; IAGP association of genotype and phenotype

Genes annotated directly (1):
- PLOD3 (procollagen-lysine,2-oxoglutarate 5-dioxygenase 3): EXP from CTD; IAGP from ClinVar; IAGP from OMIM; 4 more
